# Regulatory T (Treg) cell_Liver_Human

Organism: Homo sapiens
Source: Harmonizome dataset CellMarker Gene-Cell Type Associations
Set type: cell type
Association: gene-cell type associations by data aggregation
Measurement: association by data aggregation

Regulatory T (Treg) cell cell from Liver tissue from Human (CL_0000815) (CellMarker)

Genes (427):
ABI2, ACOT9, ACP5, ACSL4, ACTA2, ACTR3C, ADAM10, ADAT2, ADCY3, ADI1, ADORA2A, ADPRH, AFTPH, AKAP5, AKIP1, AKIRIN2, ALDH3A2, ANKRD10, APLP2, ARF4-AS1, ARHGAP9, ARHGEF12, ARID5B, ARPC1A, ARPC1B,
ARPP19, ASB2, ASXL2, ATOX1, ATP13A3, ATP1B1, ATP6V0A1, ATP6V1C2, BABAM2, BACH1, BATF, BBLN, BEX3, BIRC3, BST2, BTG3, C21orf91, C3AR1, C7orf25, CACYBP, CADM1, CALM3, CARD16, CASP1, CBX5,
CCDC141, CCDC22, CCDC50, CCND2, CCNG2, CCR1, CCR4, CCR8, CD177, CD27, CD27-AS1, CD58, CD59, CD7, CD70, CD74, CD79B, CD80, CD82, CD83, CDIP1, CDKN1A, CDKN2A, CEACAM1, CKAP2,
CLEC7A, CLIP1, CLNK, CMTM6, COG1, COL9A2, COMMD3, COPZ1, CORO1B, COX5A, CREB3L2, CREM, CSF1, CSF2RB, CTLA4, CTNNA1, CTNNB1, CTSA, CTSC, CTSD, CTTNBP2NL, CXCR3, CXCR4, CXCR6, CYP27B1,
CYTOR, DDB2, DDIT4, DDX24, DNPH1, DPYSL2, DUSP10, DUSP16, DUSP4, DYNC1I2, DYNLL1, DYNLRB1, EBI3, ECH1, EDARADD, EIF4H, ENO1, ENTPD1, ENTPD1-AS1, EPSTI1, ERI1, ETV7, F5, FAM110A, FAM53B,
FANCL, FANK1, FAS, FBLN7, FKBP1A, FMNL3, FOXO1, FOXP3, FYCO1, GABARAP, GABARAPL1, GABPB1, GADD45A, GADD45G, GALM, GAPDH, GATA3, GBP2, GBP4, GBP5, GCK, GCNT1, GLRX, GOLGA8A, GOT2,
GPI, GPX1, GRAMD2B, GRINA, GRN, GSTO1, GTF3C6, HACD1, HADHA, HADHB, HAVCR2, HDAC9, HDIP1, HERPUD1, HLA-DMA, HLA-DQA1, HNRNPLL, HPGD, HPRT1, HPSE, HSD17B10, HSPA1A, HSPA1B, HSPB1, HTATIP2,
ICA1, ICAM3, ICOS, IFI6, IFNAR2, IGFLR1, IKZF2, IKZF4, IL10RB, IL12RB1, IL12RB2, IL1R1, IL1R2, IL21R, IL21R-AS1, IL2RA, IL2RB, IL32, INPP1, IRF4, IRF5, IRF9, ISG15, ISOC1, ITCH-AS1,
KAT2B, KCNN4, KDM5B, KIF20B, KIF5B, LAIR2, LAPTM4A, LAPTM4B, LASP1, LAT2, LAYN, LDLRAD4, LEPROT, LGALS3, LINC00963, LMBRD1, LMCD1, LRPAP1, LRRC61, LTA, LY75, LY75-CD302, LYST, MAF, MAGEH1,
MAN1A2, MAP1LC3A, MAP2K3, MAPKAPK3, MAST4, MBOAT7, MCCC2, MCL1, MCM5, METTL8, MGAT1, MICAL2, MIIP, MIR4435-2HG, MIR4632, MIR497HG, MRNIP, MRPS6, MX1, MYO1E, MYO5A, MYO5C, MZB1, NAB1, NAMPT,
NAPA, NBR1, NCF4, NCOA3, NDFIP2, NDUFA13, NDUFC2, NDUFC2-KCTD14, NEDD9, NFAT5, NINJ1, NINJ2, NME3, NPC2, NPTN, NSF, NUDT5, OAS1, OAS3, OCIAD2, OCRL, OS9, OTUD5, P2RY10, PAIP2,
PAK2, PARK7, PCK2, PDE4A, PDIA6, PELI1, PGK1, PHACTR2, PHLDA1, PHPT1, PHTF2, PIM2, PIM3, PKM, PLEKHG2, PLTP, PMAIP1, POU2F2, PPM1G, PPP1CB, PRDM1, PRDX1, PRDX3, PRDX5, PRKAR1A,
PRNP, PSEN1, PSMA2, PSMB1, PSMB3, PSMB6, PSMC2, PSMD11, PTP4A3, PTPRJ, PTTG1, RAB11FIP1, RAP1A, RBPJ, RCBTB1, RFX5, RGS1, RHBDD2, RHOC, RNF187, RPS27L, RTKN2, SAMSN1, SAT1, SCO2,
SDC4, SDF4, SEC14L1, SEC61A2, SERPINB9, SERPINE2, SFT2D1, SGMS1, SGPP1, SGSH, SH2D2A, SH3BGRL, SIRPG, SLA, SLAMF1, SLC12A6, SLC16A1, SLC25A38, SLC35F2, SLC3A2, SLC41A1, SLC5A3, SMC4, SMPD3, SMS,
SNX9, SOX4, SOX9, SPATS2L, SPOCK2, SQSTM1, SSH1, STAM, STAMBPL1, STARD7, SUMO1, SUOX, SURF4, SYNGR2, TBC1D4, TBC1D8, TET2, TFRC, THADA, TIGIT, TLK1, TM9SF2, TMEM154, TMT1A, TMX1,
TNFAIP3, TNFRSF13B, TNFRSF18, TNFRSF1B, TNFRSF4, TNFRSF8, TNFRSF9, TNIP1, TNIP3, TNS3, TOM1, TOX, TOX2, TP53INP1, TPI1, TPMT, TPP1, TRAF1, TRAF3, TRIM69, TRPS1, TSPAN13, TSPYL2, TTN, TTYH3,
TULP4, TYMP, UBE2L6, UBE2N, UCP2, UGP2, USP48, UXS1, VAV3, VCF1, VCP, VEZT, VMP1, VPS54, WDFY1, WDR83OS, WHRN, WSB1, YJEFN3, ZBED2, ZBTB32, ZC2HC1A, ZC3H12D, ZC3H7A, ZFP36L1,
ZNF280C, ZNF292
